Compound: PD119127
Species: Homo sapiens
Database: Probes & Drugs

Targets (4):
- SIRT1 (sirtuin 1): biochemical pActivity 5.17
- SIRT2 (sirtuin 2): biochemical pActivity 5.12
- SIRT3 (sirtuin 3): biochemical pActivity 4.33
- SIRT5 (sirtuin 5): biochemical pActivity 4.91
